Organism: Homo sapiens
Source: miEAA, NPInter mature

microRNAs (26):
hsa-miR-377-3p, hsa-miR-338-3p, hsa-miR-15b-5p, hsa-miR-103a-2-5p, hsa-miR-33b-3p, hsa-miR-130a-3p, hsa-miR-370-3p, hsa-miR-424-5p, hsa-miR-6893-3p, hsa-miR-4295, hsa-miR-149-3p, hsa-miR-497-3p, hsa-miR-371a-3p, hsa-miR-506-3p, hsa-miR-33a-3p, hsa-miR-487a-3p, hsa-miR-454-3p, hsa-miR-130b-3p, hsa-miR-503-3p, hsa-miR-301b-3p, hsa-miR-135b-5p, hsa-miR-3666, hsa-miR-346, hsa-miR-301a-3p, hsa-miR-195-3p,
hsa-miR-16-1-3p

microRNA set: PPP6R2
